Organism: Homo sapiens
Source: Enrichr library COMPARTMENTS Curated 2025
Set type: proteins located in a subcellular compartment
Resource: https://compartments.jensenlab.org/Search

Genes (538):
ABCA2, ABCB6, ABCB8, ABCC8, ABCC9, ABCD4, ABCG5, ABCG8, ABHD6, ACVR1, ACVR1B, ACVR1C, ACVR2A, ACVR2B, ACVRL1, ADAM8, AHNAK, AKAP9, AKR1C1, ANXA2, AP2A1, AP2A2, AP2B1, AP2M1, AP2S1,
APH1A, APH1B, ATP12A, ATP1A2, ATP1A3, ATP1A4, ATP1B1, ATP1B2, ATP1B3, ATP4A, ATP4B, ATP6V0D1, ATP6V0D2, B2M, BIRC2, BMP2, BMPR1A, BMPR1B, C1D, C5, C8A, C8B, C8G, CACHD1, CACNA1A,
CACNA1B, CACNA1C, CACNA1D, CACNA1E, CACNA1F, CACNA1G, CACNA1H, CACNA1S, CACNA2D1, CACNA2D2, CACNA2D3, CACNA2D4, CACNB1, CACNB2, CACNB3, CACNB4, CACNG1, CACNG2, CACNG3, CACNG4, CACNG5, CACNG6, CACNG7, CACNG8, CALCR,
CALCRL, CASP10, CASP3, CASP8, CATSPER1, CATSPER2, CATSPER3, CATSPER4, CATSPERB, CATSPERD, CATSPERE, CATSPERG, CATSPERH, CATSPERQ, CATSPERT, CATSPERZ, CAV3, CBL, CD247, CD3D, CD3E, CD4, CD40, CD74, CD79A,
CD79B, CD8A, CD8B, CDH10, CDH11, CDH12, CDH13, CDH15, CDH17, CDH18, CDH19, CDH2, CDH20, CDH22, CDH23, CDH24, CDH26, CDH4, CDH5, CDH6, CDH8, CDH9, CDHR3, CFLAR, CHRFAM7A,
CHRNA1, CHRNA2, CHRNA3, CHRNA4, CHRNA5, CHRNA6, CHRNA9, CHRNB1, CHRNB2, CHRNB3, CHRNB4, CHRND, CHRNE, CHRNG, CHUK, CNIH2, CNIH3, CNTFR, CNTNAP2, COL13A1, CORO1C, CSF2, CSF2RA, CSF2RB, CTNNA1,
CTNNA2, CTNNB1, CTNND1, CXCL10, CYBA, CYBB, DAG1, DCHS1, DIABLO, DLG1, DMD, DPP10, DPP6, DRD1, DRD2, DUOX1, DUOX2, EFCAB7, EFCAB9, EGFR, EMILIN1, ENTHD1, EPS15, EPS15L1, ERBB2,
ERBB3, EVC, EVC2, FADD, FAF1, FASN, FCER1G, FCGR3B, FLNA, FLOT1, FLOT2, FXYD1, FXYD2, FXYD4, FZR1, GABBR1, GABBR2, GJA1, GJA10, GJA3, GJA4, GJA5, GJA8, GJA9, GJB1,
GJB2, GJB3, GJB4, GJB5, GJB6, GJB7, GJC2, GJC3, GJD2, GJD3, GJD4, GJE1, GLRA3, GLRB, GNA11, GNA12, GNA13, GNA14, GNA15, GNAI1, GNAI2, GNAI3, GNAL, GNAO1, GNAQ,
GNAS, GNAT1, GNAT2, GNAT3, GNAZ, GNB1, GNB2, GNB3, GNB4, GNB5, GNG10, GNG11, GNG12, GNG13, GNG14, GNG2, GNG3, GNG4, GNG5, GNG7, GNG8, GNGT1, GNGT2, GP1BA, GP1BB,
GP5, GP9, GPR156, GPRIN1, GRB2, GRIA1, GRIA2, GRIA3, GRIA4, GRID2, GRIK1, GRIK3, GRIK4, GRIK5, GRIN2A, GRIN2B, GRIN2C, GRIN2D, GRIN3A, GRIN3B, GRM1, HCN1, HCN2, HCN3, HCN4,
HFE, HJV, HLA-A, HLA-B, HLA-C, HLA-DMA, HLA-DMB, HLA-DOA, HLA-DOB, HLA-DPA1, HLA-DQA1, HLA-DQA2, HLA-DQB2, HLA-DRA, HLA-DRB1, HLA-DRB3, HLA-DRB5, HLA-E, HLA-F, HMGB1, HSPA2, HSPG2, HTR3A, HTR3B, HTR3C,
HTR3D, HTR3E, HTRA2, IFNL1, IFNLR1, IGF1, IGF1R, IKBKB, IL10RB, IL12RB1, IL13RA1, IL18R1, IL18RAP, IL23R, IL2RA, IL2RB, IL6, IL6R, IL6ST, INHA, INSR, INSRR, IRS1, ITGA1, ITGA10,
ITGA11, ITGA2, ITGA2B, ITGA3, ITGA4, ITGA5, ITGA6, ITGA7, ITGA8, ITGA9, ITGAD, ITGAE, ITGAL, ITGAM, ITGAV, ITGAX, ITGB1, ITGB2, ITGB3, ITGB4, ITGB5, ITGB6, ITGB7, ITGB8, ITGBL1,
JAK2, JAML, JUP, KCNA1, KCNA10, KCNA2, KCNA3, KCNA4, KCNA5, KCNA6, KCNA7, KCNAB1, KCNAB2, KCNAB3, KCNB1, KCNB2, KCNC1, KCNC2, KCNC3, KCNC4, KCND1, KCND2, KCND3, KCNE1, KCNE2,
KCNE3, KCNE4, KCNE5, KCNF1, KCNG1, KCNG2, KCNG3, KCNG4, KCNH1, KCNH2, KCNH4, KCNH5, KCNIP1, KCNIP2, KCNIP3, KCNIP4, KCNJ11, KCNJ14, KCNJ16, KCNJ2, KCNJ3, KCNJ4, KCNJ5, KCNJ6, KCNJ8,
KCNK1, KCNK6, KCNMA1, KCNMB1, KCNMB3, KCNMB4, KCNN1, KCNN4, KCNQ1, KCNQ2, KCNQ3, KCNQ4, KCNQ5, KCNS1, KCNS2, KCNS3, KCNV1, KCNV2, LILRA4, LIME1, LIN7A, LIN7B, LIN7C, LLGL1, LRP5,
LRP6, LRRC26, LRRC38, LRRC52, LRRC55, MPP7, MS4A2, NCF1, NCF2, NCF4, NCOA3, NCSTN, NEO1, NHERF1, NOX1, NOX3, NOX4, NOX5, NOXA1, NOXO1, OLFM2, OSMR, PDE4B, PDE4D, PGM5,
PICALM, PRKCA, PROC, PSEN1, PSEN2, PSENEN, PSG9, PSMA7, PTK2B, RAC2, RAMP1, RAMP2, RAMP3, RET, RIPK1, RNASE1, RNF31, S100A10, SCN10A, SCN11A, SCN1A, SCN1B, SCN2A, SCN2B, SCN3A,
SCN3B, SCN4A, SCN4B, SCN5A, SCN7A, SCN8A, SCN9A, SDCBP, SGCA, SGCB, SGCD, SGCE, SGCG, SGCZ, SGIP1, SHC1, SHISA6, SHISA8, SHISA9, SLC18A3, SLC25A23, SLC3A2, SLC6A3, SLC6A6, SLC7A5,
SNTA1, SNTB1, SNTB2, SNTG1, SNTG2, SORBS1, SSPN, STAC3, STON1, STON2, STXBP5, SYK, SYNJ1, TANK, TARP, TF, TFR2, TFRC, TGFBR1, TGFBR2, TGFBR3, TLR1, TLR2, TLR6, TMED10,
TNK2, TRADD, TRAF3, TRAF5, TRAF6, TRAT1, TYK2, VCAM1, VTN, VWC2, VWC2L, WNT3A, ZAP70

Set: PLASMA MEMBRANE PROTEIN COMPLEX
